T59-Kidney Male 4W
Rattus norvegicus, Enrichr library MoTrPAC 2023

Set type: genes responding to endurance training in rat tissues
Resource: https://motrpac-data.org/

Down-regulated or lower (7):
AABR07006049.2, Apob, Cd48, Cd99l2, Gga2, Rbp4, Wdr62
